Organism: Mus musculus
Source: miEAA, GO Annotations indirect mature

microRNAs (3):
mmu-miR-30a-5p, mmu-miR-1264-3p, mmu-miR-503-5p

microRNA set: regulation of follicle-stimulating hormone secretion (GO:0046880)
